Organism: Homo sapiens
Source: KEA3, PhosphoNetworks.rawKSI library
Content: substrates found on protein microarrays (PhosphoNetworks)

Substrates (121):
- NUP133 (nucleoporin 133)
- MAPK12 (mitogen-activated protein kinase 12)
- SLC4A1AP (solute carrier family 4 member 1 adaptor protein)
- CHGB (chromogranin B)
- GPIHBP1 (glycosylphosphatidylinositol anchored high density lipoprotein binding protein 1)
- MLX (MAX dimerization protein MLX)
- MAGEA12 (MAGE family member A12)
- DNAJB2 (DnaJ heat shock protein family (Hsp40) member B2)
- RPA2 (replication protein A2)
- TERF2IP (TERF2 interacting protein)
- MAP4K5 (mitogen-activated protein kinase kinase kinase kinase 5)
- WDR45B (WD repeat domain 45B)
- CD99L2 (CD99 molecule like 2)
- NR1D1 (nuclear receptor subfamily 1 group D member 1)
- ZNF502 (zinc finger protein 502)
- EPHB3 (EPH receptor B3)
- SMAD4 (SMAD family member 4)
- PPP1R13L (protein phosphatase 1 regulatory subunit 13 like)
- CNOT10 (CCR4-NOT transcription complex subunit 10)
- TSC22D3 (TSC22 domain family member 3)
- TEAD3 (TEA domain transcription factor 3)
- ARHGAP20 (Rho GTPase activating protein 20)
- POLE3 (DNA polymerase epsilon 3, accessory subunit)
- PAGE4 (PAGE family member 4)
- SRSF4 (serine and arginine rich splicing factor 4)
- MATR3 (matrin 3)
- GPBP1L1 (GC-rich promoter binding protein 1 like 1)
- SSBP4 (single stranded DNA binding protein 4)
- STK16 (serine/threonine kinase 16)
- UTP18 (UTP18 small subunit processome component)
- PER1 (period circadian regulator 1)
- NFYB (nuclear transcription factor Y subunit beta)
- ASF1B (anti-silencing function 1B histone chaperone)
- GNA12 (G protein subunit alpha 12)
- CEP43 (centrosomal protein 43)
- RPS6KA2 (ribosomal protein S6 kinase A2)
- DSE (dermatan sulfate epimerase)
- POLR1D (RNA polymerase I and III subunit D)
- KLHDC4 (kelch domain containing 4)
- SUFU (SUFU negative regulator of hedgehog signaling)
- RBM46 (RNA binding motif protein 46)
- SMARCC2 (SWI/SNF related BAF chromatin remodeling complex subunit C2)
- TREX1 (three prime repair exonuclease 1)
- GADD45A (growth arrest and DNA damage inducible alpha)
- NANOS1 (nanos C2HC-type zinc finger 1)
- CAMKK1 (calcium/calmodulin dependent protein kinase kinase 1)
- UBXN1 (UBX domain protein 1)
- LIG1 (DNA ligase 1)
- FOXN3 (forkhead box N3)
- VHL (von Hippel-Lindau tumor suppressor)
- NEUROD1 (neuronal differentiation 1)
- FAM110D (family with sequence similarity 110 member D)
- RHOXF2 (Rhox homeobox family member 2)
- WWP1 (WW domain containing E3 ubiquitin protein ligase 1)
- NUP107 (nucleoporin 107)
- ZCCHC8 (zinc finger CCHC-type containing 8)
- HDAC8 (histone deacetylase 8)
- ERF (ETS2 repressor factor)
- TBC1D10B (TBC1 domain family member 10B)
- NOL7 (nucleolar protein 7)
- ETV7 (ETS variant transcription factor 7)
- CBL (Cbl proto-oncogene)
- EIF4B (eukaryotic translation initiation factor 4B)
- HLCS (holocarboxylase synthetase)
- PPP2R1A (protein phosphatase 2 scaffold subunit Aalpha)
- SOX10 (SRY-box transcription factor 10)
- MAGEA4 (MAGE family member A4)
- NOC2L (NOC2 like nucleolar associated transcriptional repressor)
- FOXP4 (forkhead box P4)
- CCDC97 (coiled-coil domain containing 97)
- FGR (FGR proto-oncogene, Src family tyrosine kinase)
- CSRP3 (cysteine and glycine rich protein 3)
- OTUD7B (OTU deubiquitinase 7B)
- KHNYN (KH and NYN domain containing)
- EP400 (E1A binding protein p400)
- MAGEA9 (MAGE family member A9)
- SCAND2P (SCAN domain containing 2 pseudogene)
- ARMC6 (armadillo repeat containing 6)
- PGM1 (phosphoglucomutase 1)
- PRNP (prion protein (Kanno blood group))
- C22orf31 (chromosome 22 open reading frame 31)
- ZSCAN20 (zinc finger and SCAN domain containing 20)
- MTA1 (metastasis associated 1)
- RBM17 (RNA binding motif protein 17)
- MBNL3 (muscleblind like splicing regulator 3)
- NRIP2 (nuclear receptor interacting protein 2)
- DDX42 (DEAD-box helicase 42)
- UBE2K (ubiquitin conjugating enzyme E2 K)
- ZDHHC11 (zDHHC palmitoyltransferase 11)
- OLIG3 (oligodendrocyte transcription factor 3)
- ABI2 (abl interactor 2)
- PCNP (PEST proteolytic signal containing nuclear protein)
- LINC00471 (long independently transcribed non-coding RNA 471)
- SRP9 (signal recognition particle 9)
- NFATC4 (nuclear factor of activated T cells 4)
- CTTN (cortactin)
- MDM4 (MDM4 regulator of p53)
- LAS1L (LAS1 like ribosome biogenesis factor)
- RAG2 (recombination activating 2)
- COPS6 (COP9 signalosome subunit 6)
- HIRIP3 (HIRA interacting protein 3)
- ZNF410 (zinc finger protein 410)
- EZH1 (enhancer of zeste 1 polycomb repressive complex 2 subunit)
- EIF2AK2 (eukaryotic translation initiation factor 2 alpha kinase 2)
- ZC3H7A (zinc finger CCCH-type containing 7A)
- ADIPOR2 (adiponectin receptor 2)
- UHMK1 (U2AF homology motif kinase 1)
- MXD1 (MAX dimerization protein 1)
- DDX39A (DExD-box helicase 39A)
- ZYX (zyxin)
- CRY1 (cryptochrome circadian regulator 1)
- EXOSC7 (exosome component 7)
- PHKG2 (phosphorylase kinase catalytic subunit gamma 2)
- NABP1 (nucleic acid binding protein 1)
- ZNF655 (zinc finger protein 655)
- HOXC8 (homeobox C8)
- ARID3A (AT-rich interaction domain 3A)
- MDFI (MyoD family inhibitor)
- TRIP10 (thyroid hormone receptor interactor 10)
- MYRF (myelin regulatory factor)
- CNOT6 (CCR4-NOT transcription complex subunit 6)

Kinase: LATS1 (large tumor suppressor kinase 1)
